Organism: Homo sapiens
Source: Enrichr library DisGeNET
Set type: genes associated with a disease
Resource: https://www.disgenet.org

Genes (12):
YAP1 KIT IFNA2 WWTR1 MYC CD34 ROS1 TFE3 VEGFA FLT4 CAMTA1 ATRX

Gene set: Epithelioid hemangioendothelioma
